Phenotype: abnormal mitotic metaphase/anaphase transition
Species: Schizosaccharomyces pombe
Database: PomBase single-locus phenotype annotations
Description: A cellular process phenotype in which the metaphase/anaphase transition of the mitotic cell cycle is abnormal.
Identifier: FYPO:0006477
Synonyms: abnormal cell cycle passage through mitotic metaphase-anaphase transition; abnormal cell cycle progression through the metaphase/anaphase transition; abnormal metaphase/anaphase transition during mitotic cell cycle; abnormal mitotic cell cycle metaphase/anaphase transition; abnormal mitotic metaphase/anaphase cell cycle phase transition; abnormal mitotic metaphase/anaphase transition during vegetative growth
Parent terms: is a abnormal mitotic cell cycle process
Child terms with annotated genes: abnormal regulation of mitotic metaphase/anaphase transition (52); mitotic metaphase/anaphase transition delay (31); premature mitotic metaphase/anaphase transition (1)

Genes whose perturbation gives this phenotype (2):
- mts4 (proteasome regulatory particle base subunit RPN1): mts4delta (deletion, cell growth assay) PMID:9325304
- rpt2 (proteasome regulatory particle base subunit RPT2): mts2-1 (unknown, Not assayed or wild type, microscopy) PMID:8247131

Further genes annotated to more specific terms (68):
- alm1 (nucleoporin Alm1)
- alp11 (tubulin-specific chaperone cofactor B)
- alp14 (microtubule polymerase alp14)
- alp4 (gamma tubulin complex GCP2 subunit Alp4)
- alp5 (chromatin-remodeling complex subunit Arp4)
- alp7 (kinetochore-associated protein Alp7)
- apc15 (anaphase-promoting complex platform subcomplex scaffold subunit Apc15)
- arp3 (ARP2/3 actin-organizing complex actin-related protein subunit Arp3)
- ase1 (antiparallel microtubule cross-linking factor Ase1)
- asp1 (inositol hexakisphosphate kinase/inositol pyrophosphate synthase)
- atf1 (Atf-CREB family transcription factor Atf1)
- bub1 (protein kinase Bub1)
- bub3 (mitotic spindle checkpoint WD repeat protein Bub3)
- cam1 (calmodulin)
- cnp3 (centromere protein)
- csi1 (protein Csi1)
- ctf1 (cleavage and polyadenylation specificity factor complex subunit Ctf1)
- cut7 (kinesin-5 family plus-end directed microtubule motor, bimC subfamily Cut7)
- dad2 (DASH complex subunit Dad2)
- dam1 (DASH complex subunit Dam1)
- dcn1 (neddylation protein Dcn1)
- dhc1 (dynein heavy chain, minus-end directed microtubule motor Dhc1)
- dis2 (type 1 serine/threonine-protein phosphatase catalytic subunit Dis2)
- dis3 (3'-5' exoribonuclease subunit Dis3)
- dlc1 (dynein light chain Dlc1)
- dma1 (mitotic spindle checkpoint ubiquitin ligase Dma1)
- dnt1 (nucleolar protein Dnt1)
- edc1 (protein Edc1)
- eso1 (mitotic cohesin N-acetyltransferase/DNA polymerase eta Eso1 fusion protein)
- fkh2 (DNA-binding forkhead transcription factor Fkh2)
- fta2 (CENP-P family protein Fta2)
- klp5 (kinesin-8 family plus-end directed microtubule motor Klp5)
- klp6 (kinesin-8 family plus-end directed microtubule motor Klp6)
- klp9 (kinesin-6 family microtubule motor protein Klp9)
- mad1 (mitotic spindle checkpoint protein Mad1)
- mad2 (mitotic spindle checkpoint protein Mad2)
- mad3 (mitotic spindle checkpoint protein Mad3)
- mal2 (kinetochore protein mal2)
- mal3 (microtubule-binding protein Mal3)
- mde4 (microtubule-site clamp monopolin complex subunit Mde4)
- mhf2 (FANCM-MHF complex subunit Mhf2)
- mis19 (protein Mis19)
- mis4 (adherin Mis4)
- mis6 (centromere connector protein mis6)
- mph1 (dual-specificity protein kinase Mph1)
- msd1 (microtubule-anchoring factor Msd1)
- mto1 (gamma tubulin complex linker Mto1)
- nda3 (beta-1 tubulin)
- ndc80 (protein Ndc80)
- nsk1 (Clp1-interacting, microtubule plus-end binding Nsk1)
- nuf2 (protein Nuf2)
- par1 (serine/threonine protein phosphatase PP2A regulatory subunit B-56 Par1)
- par2 (serine/threonine protein phosphatase PP2A regulatory subunit B-56 Par2)
- pdk1 (serine/threonine protein kinase Ppk21/Pdk1)
- peg1 (CLASP family microtubule-associated protein)
- pfs2 (mRNA cleavage and polyadenylation specificity factor complex, WD repeat protein Pfs2)
- pim1 (RCC1 family Ran GEF)
- pkl1 (kinesin-14 family minus-end directed microtubule motor Pkl1)
- rad21 (mitotic cohesin complex non-SMC subunit Rad21)
- rpn11 (proteasome regulatory particle lid subunit RPN11)
- sgo2 (shugoshin Sgo2)
- sid4 (SIN component scaffold protein Sid4)
- sim4 (kinetochore protein sim4)
- slp1 (ubiquitin ligase Slp1)
- spc7 (outer kinetochore KNL network protein, KNL-1 family member, blinkin, Spc7)
- swi6 (heterochromatin (HP1) family chromodomain protein Swi6)
- ubc11 (ubiquitin-conjugating enzyme E2-C Ubc11)
- wee1 (protein kinase Wee1)
